# abnormal glutaminergic neuron morphology

Organism: Mus musculus
Source: Mouse Genome Informatics, Mammalian Phenotype annotations of single-gene genotypes

any structural anomaly of the neurons that utilize glutamate as a neurotransmitter

Genes whose perturbation gives this phenotype (11):
- Arfgef1 (ARF guanine nucleotide exchange factor 1): Arfgef1<Gt(CSH465)Byg>/Arfgef1<Gt(CSH465)Byg> PMID:28414797
- Arx (aristaless related homeobox): Arx<tm1Kki>/Y PMID:12379852
- Atoh1 (atonal bHLH transcription factor 1): Atoh1<tm1(cre/ERT2)Mhos>/Atoh1<tm1(cre/ERT2)Mhos> PMID:19439493
- Cbll: Cbll<Tg(Alb-KL)7-2Mhos>/Cbll<Tg(Alb-KL)7-2Mhos> PMID:16039563
- Gigyf1 (GRB10 interacting GYF protein 1): Gigyf1<em1.1Xio>/Gigyf1<+> PMID:36924980
- Gpr158 (G protein-coupled receptor 158): Gpr158<tm1(KOMP)Vlcg>/Gpr158<tm1(KOMP)Vlcg> PMID:29419376
- Helt (helt bHLH transcription factor): Helt<tm1Yono>/Helt<tm1Yono> PMID:17611227
- Kcnt1 (potassium channel, subfamily T, member 1): Kcnt1<em8Frk>/Kcnt1<em8Frk> PMID:33113364
- Lbx1 (ladybird homeobox 1): Lbx1<tm1Gld>/Lbx1<tm1Gld> PMID:16234809
- Ptf1a (pancreas specific transcription factor, 1a): Ptf1a<tm2Macd>/Ptf1a<tm2Macd> PMID:18198335
- Tlx3 (T cell leukemia, homeobox 3): Tlx3<tm1Sjk>/Tlx3<tm1Sjk> PMID:16234809

Further genes annotated to more specific terms (1):
Fgf2

Identifier: MP:0003247
Synonyms: abnormal glutamatergic neuron morphology
Parent terms: is a abnormal neuron morphology
Child terms with annotated genes: loss of glutamate neurons (1)
